Organism: Homo sapiens
Source: Enrichr library TISSUES Curated 2025
Set type: genes or proteins expressed in a tissue or cell type
Resource: https://tissues.jensenlab.org/Search

Genes (709):
AAGAB, AASDHPPT, ABCB9, ABCF1, ABL2, ABLIM1, ACTR3C, ADAR, ADD2, ADNP, ADRB2, ADRM1, ADSL, AEBP2, AFDN, AFF4, AHDC1, AKAP12, AKAP9, AKT3, AMOT, ANK3, ANKRD26, ANKS6, APOL2,
APPL1, ARHGAP35, ARHGAP6, ARHGEF10L, ARHGEF12, ARID1A, ARID5B, ARIH2, ARMC6, ARMCX4, ARTN, ASXL2, ATAD5, ATE1, ATM, ATP11C, ATP2B4, ATP6V0A2, ATRX, AUNIP, B4GALT4, BAHCC1, BAZ2A, BBS12, BCL2L11,
BCL7A, BCL9, BID, BIRC7, BMAL2, BOD1L1, BPTF, BRCA1, BRCA2, BRCC3, BTN3A3, BUB1, C1QBP, CAAP1, CABIN1, CACHD1, CAND1, CAND2, CARD19, CASP8AP2, CBR3, CCAR1, CCDC120, CCDC82, CCN4,
CCN6, CCNC, CCP110, CCT5, CD19, CD2BP2, CD46, CDC5L, CDC73, CDK13, CDKN1B, CENPF, CENPT, CEP170, CEP97, CFLAR, CGGBP1, CHD4, CHD7, CHEK1, CHTF18, CIAO2B, CLASP2, CLNS1A, CLSPN,
CLTC, CNOT1, CNOT12, CNOT2, CNOT4, COBLL1, COPE, COPS3, CPNE8, CRBN, CREB1, CREBBP, CRTC1, CRYZ, CSTF2, CTBP1, CTNND1, CTSC, CUX1, DAZAP1, DBF4, DCK, DCP2, DCPH1, DCTN2,
DDX17, DDX52, DDX56, DDX6, DENND4C, DFFA, DHPS, DHX29, DHX9, DKK1, DNAH7, DNAJB11, DNAJB14, DNAJB4, DNAJB6, DNAJC7, DOCK11, DOCK7, EDA2R, EDC4, EEF1B2, EEF1D, EFTUD2, EHMT1, EHMT2,
EIF4EBP1, EIF4G3, ELL, ELOB, ELOF1, EMD, EMP1, ENAH, EOGT, EPS15, ERLN, ESRRG, ETAA1, EXO1, EYA3, FAM76B, FANCA, FANCD2, FANCI, FBXW7, FJX1, FKBP4, FKBP5, FNDC3A, FOXJ2,
FOXK2, FPGT-TNNI3K, FREM1, FREM2, FSIP2, FUBP3, FYCO1, FZD10, G3BP1, GABARAPL2, GAPVD1, GDNF, GGA1, GGT5, GIGYF2, GINS2, GNL1, GPN1, GPRC5C, GPS1, GRAMD1C, GTF2H5, GTF2IRD1, GTF3C1, H2AX,
HDGFL2, HEATR1, HELB, HERC1, HERC5, HIGD1A, HMGA1, HNRNPC, HNRNPF, HNRNPUL1, HOXB6, HP1BP3, HPS5, HSP90AB1, HSPA1A, HSPA1B, HSPA4, HSPA4L, HSPA8, HSPB1, HUWE1, ICE2, IGHMBP2, ILF2, INA,
INPP5E, INTS3, IQGAP3, ISY1-RAB43, ITGAE, ITPA, KANK2, KANSL1, KAT6A, KAT7, KCND1, KCNN4, KCTD12, KCTD2, KDM2A, KDM3A, KDM7A, KHSRP, KIF11, KIF20B, KIF22, KIF2C, KLHL42, KLHL8, KMT2D,
KNOP1, KRI1, KYAT3, LAMTOR5, LARP1, LARP4B, LATS1, LCOR, LENG1, LPAR3, LPCAT2, LRBA, LRFN1, LRIF1, LRIG1, LRRC41, LRRFIP2, LSM14A, LSM2, LSR, LUC7L3, MAD1L1, MAGED2, MANEA, MAP1B,
MAP2K7, MAP4, MAPK14, MAPKAP1, MARCKSL1, MATN4, MBD4, MBLAC2, MBNL3, MCM10, MCM6, MCM7, MDC1, MEAF6, MECOM, MED13L, MED17, MEN1, MEST, METAP1, METTL18, METTL3, MIER3, MIPOL1, MLLT10,
MMS22L, MOV10, MPG, MSH2, MSH6, MYH10, MYSM1, NACA, NAGA, NASP, NCAPD2, NCAPH2, NCBP2, NCOA1, NCOA5, NCOA7, NCSTN, NECTIN3, NEIL2, NFATC3, NHS, NIN, NIPAL1, NIPBL, NKAP,
NLE1, NLGN4Y, NLRP2B, NONO, NOSIP, NOX3, NOX4, NPHP1, NPHP3, NRK, NSMCE4A, NUBP2, NUCKS1, NUDCD3, NUFIP2, NUMA1, NUP107, OBI1, OCLN, OGFR, ORC3, ORC6, OSBPL6, OXSR1, PAAF1,
PABIR2, PABPC4L, PACS1, PALB2, PALM3, PARP1, PBX2, PCDH12, PCMTD1, PCP4, PDCL, PDPK1, PDS5B, PDZD2, PEG3, PELP1, PER1, PGAP1, PGRMC1, PHACTR3, PHC2, PHC3, PHF21A, PHF3, PHF6,
PHLDB2, PHPT1, PHYHD1, PIDD1, PJA2, PKHD1, PKP2, PLA2G4F, PLAGL1, PLAGL2, PLEC, PNKD, PNMA2, PNN, POLD3, POLDIP3, POLE, POLE3, POLE4, POLR1A, POLR1G, POLR2C, POLR2J, POLR3E, PPFIA1,
PPIG, PPM1G, PPP1CC, PPP1R12C, PPP2R5D, PPP6C, PPTC7, PRDM10, PRKDC, PRPF8, PRPSAP2, PSIP1, PSMA1, PSMA2, PSMA3, PSMA4, PSMA5, PSMA6, PSMA7, PSMB1, PSMB2, PSMB3, PSMB4, PSMB5, PSMB6,
PSMB7, PSMC1, PSMC2, PSMC3, PSMC4, PSMC5, PSMC6, PSMD1, PSMD10, PSMD11, PSMD12, PSMD13, PSMD14, PSMD2, PSMD3, PSMD4, PSMD6, PSMD7, PSMD8, PSME1, PSME2, PSME3, PSME4, PSPC1, PTBP3,
PTGES3, PTGR2, PTPN14, PTPN3, PTPRB, PUS10, PXDN, PYCR1, PYDC1, QSER1, RAB18, RAD23A, RAD23B, RAD50, RAD52, RALGAPA1, RALY, RANBP3, RANBP9, RAPGEF2, RBBP6, RBM10, RBM14-RBM4, RBM15, RBM34,
RBM6, RFC3, RGS12, RIC8A, RIMBP2, RIMS3, RIMS4, RIPK4, RIPPLY3, RNASE3, RNF138, RNF167, RNF19A, RNF20, RO60, ROCK1, RSF1, RTKN2, SAAL1, SARDH, SARS1, SART1, SART3, SCAF11, SCAF8,
SCFD1, SCML2, SDE2, SEC13, SEC61B, SELENOK, SEM1, SENP7, SEPTIN11, SEPTIN6, SERGEF, SESN1, SETX, SF3B2, SF3B5, SFSWAP, SGPP1, SH2D3A, SH3PXD2A, SHPK, SIMC1, SINHCAF, SIX4, SLC12A4, SLC19A1,
SLC25A5, SLC30A7, SLC38A9, SLC4A1AP, SLC8A1, SLC9A1, SLIT2, SLITRK6, SMARCA2, SMARCA4, SMARCA5, SMARCAD1, SMARCB1, SMC1A, SMC3, SMG1, SNAPC3, SNIP1, SNRNP27, SPAG5, SPAG9, SPDL1, SPICE1, SPNS1, SPOCK3,
SRRM2, SRRT, SSBP1, SSH3, STARD9, STMN1, STUB1, SUFU, SUGP2, SUMF2, SUN2, SVIL, SYNCRIP, TAC4, TACC1, TAF11, TAF15, TAF1C, TBCB, TBL1XR1, TBL2, TBX2, TCEAL6, TCF12, TCF19,
TCOF1, TDRD3, TENM4, TERF2IP, TERT, TET1, TET2, TFEC, THAP4, THOC5, THRAP3, TIGAR, TIPIN, TIPRL, TMEM161B, TMEM192, TMPO, TMUB2, TNFSF12, TOM1L1, TOP2B, TOPBP1, TOR1AIP1, TP53, TP53BP1,
TPI1, TPR, TRAF3IP2, TRIM2, TRIM28, TRIM32, TRIM6-TRIM34, TRMT6, TRPC3, TRPC4, TSC1, TSC22D3, TTF1, TUBA1B, TUT4, TUT7, TVP23B, TXNDC11, U2AF1, UBA3, UBAP2L, UBE3A, UBE3C, UBN2, UBQLN1,
UBQLN4, UBR1, UBXN4, UBXN7, UCHL3, UCHL5, UIMC1, UMODL1, UPF1, USF1, USP1, USP28, USP32, USP34, USP53, USP9X, UTP14A, UTP25, UTP3, VCP, VIRMA, VPS13D, VPS4B, WDHD1, WDR72,
WRAP53, WRN, WT1, WTAP, WWC2, XPA, XPC, XRCC3, XRN1, YAF2, YAP1, YIPF3, YPEL1, ZBTB10, ZBTB12, ZBTB14, ZBTB18, ZBTB2, ZBTB21, ZBTB33, ZBTB40, ZBTB41, ZBTB44, ZC3H11A, ZC3H13,
ZC3H14, ZC3H4, ZC3H8, ZCCHC8, ZCRB1, ZDHHC20, ZFC3H1, ZFHX3, ZFPM1, ZFYVE26, ZIM3, ZKSCAN1, ZKSCAN4, ZMYM4, ZMYND11, ZMYND8, ZNF12, ZNF24, ZNF280C, ZNF281, ZNF318, ZNF335, ZNF572, ZNF592, ZNF608,
ZNF621, ZNF638, ZNF772, ZNF805, ZNF830, ZNRD2, ZRANB2, ZSCAN22, ZZZ3

Gene set: PRONEPHROS
